# NONMMUG010180

Organism: Mus musculus
Source: miEAA, NPInter precursor

microRNAs (3):
- mmu-mir-148a
- mmu-mir-148b
- mmu-mir-152
